Organism: Canis lupus familiaris
Source: Gene Ontology annotations
Aspect: biological process
Evidence codes: IEA electronic annotation

Genes annotated directly (1):
- PRICKLE1 (prickle planar cell polarity protein 1): involved in, IEA

GO term: glial cell growth
Growth of glial cells, non-neuronal cells that provide support and nutrition, maintain homeostasis, form myelin, and participate in signal transmission in the nervous system.
Identifier: GO:0042065
Parent terms: is a developmental cell growth; part of gliogenesis
